# leukocyte adhesion deficiency 3

Organism: Mus musculus
Source: Alliance of Genome Resources disease annotations
Evidence codes: IEA electronic annotation; TAS traceable author statement

A leukocyte adhesion deficiency that is characterized by a defect in beta integrins 1, 2, and 3; which impairs the integrin activation cascade and has material basis in mutation in FERMT3 gene on chromosome 11q12.

Associated genes (2):
- Fermt3 (fermitin family member 3): implicated, TAS (Fermt3<tm1Ref>) PMID:19234461 | implicated via orthology, IEA based on FERMT3 (Hsa)
- Rasgrp2 (RAS, guanyl releasing protein 2): implicated, TAS (Rasgrp2<tm1Amg>) PMID:17492052

Identifier: DOID:0110912
Synonyms: IADD; integrin activation deficiency disease; LAD1V; LAD1 variant; LAD3; leukocyte adhesion deficiency 1 variant
Parent terms: is a leukocyte adhesion deficiency
